modulation by virus of host process
Homo sapiens, Harmonizome dataset GO Biological Process Annotations

The process in which a virus effects a change in the processes and activities of its host organism. (Gene Ontology, GO_0019054)

Link: http://amigo.geneontology.org/amigo/term/GO:0019054
Set type: biological process
Association: gene-biological process associations from curated gene annotations
Measurement: association by literature curation

Genes (11):
ATG7, CD4, CPSF4, BCL2L11, NTRK3, EIF2AK2, TGFB1, PABPN1, SLC25A6, BCL2L1, BAD
